# lateral mesoderm development (GO:0048368)

Organism: Mus musculus
Source: miEAA, GO Annotations indirect mature

microRNAs (11):
mmu-let-7b-5p mmu-miR-122-5p mmu-miR-15a-5p mmu-miR-185-5p mmu-miR-26a-5p mmu-miR-27a-3p mmu-miR-324-3p mmu-miR-3473a mmu-miR-375-3p mmu-miR-503-5p mmu-miR-882
